SSRP1 (Homo sapiens): relations recorded in curated interaction databases (part 1 of 2)

SSRP1 interacts with AAMP (BioGRID) [PMID 35271311]; ACE2 (BioGRID) [PMID 34709727, 36057605]; ACIN1 (BioGRID) [PMID 26344197, 35271311]; ACTB (IntAct) [PMID 15047060]; ACTL6A (BioGRID) [PMID 35271311]; ACTR6 (IntAct) [PMID 24463511]; ADAR (BioGRID) [PMID 35271311]; ADARB1 (BioGRID) [PMID 32433965]; ADNP (BioGRID) [PMID 35271311]; AIRE (BioGRID) [PMID 20085707]; AKAP8 (BioGRID) [PMID 35271311]; AKAP8L (BioGRID) [PMID 35271311]; ALYREF (BioGRID) [PMID 35271311]; ANKFY1 (BioGRID) [PMID 33961781]; ANKRD11 (BioGRID) [PMID 35271311]; ANLN (BioGRID) [PMID 31586073]; ANP32A (BioGRID) [PMID 26344197]; ANP32E (IntAct) [PMID 24463511]; ANXA1 (IntAct) [PMID 15047060]; ANXA2 (IntAct) [PMID 15047060]; ANXA6 (IntAct) [PMID 15047060]; APLF (IntAct/BioGRID) [PMID 26186194, 28514442, 33961781]; APOBEC3C (BioGRID) [PMID 35271311]; APTX (BioGRID) [PMID 35271311]; AQR (BioGRID) [PMID 35271311].
SSRP1 interacts with AR (BioGRID) [PMID 35785414]; ARHGAP24 (BioGRID) [PMID 36168627]; ARID1A (BioGRID) [PMID 35271311]; ARL6IP4 (BioGRID) [PMID 35271311]; ASXL1 (BioGRID) [PMID 32683582]; ASXL2 (BioGRID) [PMID 35271311]; ATG101 (IntAct/BioGRID) [PMID 20562859]; ATP2B1 (BioGRID) [PMID 35271311]; ATP5F1A (IntAct) [PMID 15047060]; ATP6V1B2 (BioGRID) [PMID 22863883]; ATRX (BioGRID) [PMID 23329831, 34162889, 34780483, 35271311]; AUH (BioGRID) [PMID 32877691]; AURKA (BioGRID) [PMID 28218735]; BANF1 (BioGRID) [PMID 35271311]; BAP1 (BioGRID) [PMID 35446349]; BCAS2 (BioGRID) [PMID 35271311]; BCLAF1 (BioGRID) [PMID 35271311]; BGLT3 (BioGRID) [PMID 32347575]; BIRC3 (BioGRID) [PMID 30948266]; BMAL2 (IntAct/BioGRID) [PMID 28514442]; BRCA1 (BioGRID) [PMID 25184681]; BRD2 (BioGRID) [PMID 30554943]; BRD3 (BioGRID) [PMID 30554943]; BRD4 (BioGRID) [PMID 30554943, 31239290, 32416067]; BRD7 (BioGRID) [PMID 30940648, 35271311].
SSRP1 interacts with BRD8 (IntAct) [PMID 24463511]; BRPF1 (BioGRID) [PMID 35271311]; BRWD1 (BioGRID) [PMID 35271311]; BRWD3 (BioGRID) [PMID 35271311]; BSG (BioGRID) [PMID 34709727]; BTF3 (BioGRID) [PMID 33644029]; CACNB3 (BIND) [PMID 15616580]; CALR (BioGRID) [PMID 35831314]; CAND1 (IntAct/BioGRID) [PMID 21145461]; CAVIN2 (BioGRID) [PMID 35831314]; CBX2 (BioGRID) [PMID 35271311]; CBX3 (BioGRID) [PMID 35271311, 35831314]; CCAR1 (BioGRID) [PMID 35271311]; CCDC124 (BioGRID) [PMID 35271311]; CCDC71 (BioGRID) [PMID 35271311]; CCDC82 (BioGRID) [PMID 35271311]; CCND2 (BIND) [PMID 15616580]; CD2BP2 (BioGRID) [PMID 35271311]; CD4 (IntAct/BioGRID) [PMID 15047060]; CDC73 (BioGRID) [PMID 35271311]; CDCA3 (BIND) [PMID 15616580]; CDK4 (BIND) [PMID 15616580]; CDK7 (BioGRID) [PMID 35271311]; CDK9 (BioGRID) [PMID 26209609]; CDKN1B (BIND) [PMID 15616580].
SSRP1 interacts with CENPA (IntAct/BioGRID) [PMID 16622419, 28514442, 34079125]; CEP164 (IntAct/BioGRID) [PMID 26638075]; CFTR (IntAct) [PMID 36012204]; CHAF1A (BioGRID) [PMID 35271311]; CHCHD1 (BioGRID) [PMID 32877691]; CHD1 (BioGRID/HPRD) [PMID 10199952, 26344197, 35271311]; CHD1L (IntAct/BioGRID) [PMID 28514442]; CHD2 (BioGRID) [PMID 35271311]; CHD3 (BioGRID) [PMID 28977666]; CHD4 (BioGRID) [PMID 28977666, 32744500, 35271311]; CHMP1B (IntAct/BioGRID/HPRD) [PMID 16730941]; CHMP4C (BioGRID) [PMID 31586073, 33961781]; CHRAC1 (BioGRID) [PMID 35271311]; CHST12 (IntAct/BioGRID) [PMID 28514442]; CHTOP (BioGRID) [PMID 35271311]; CIC (BioGRID) [PMID 29844126]; CIT (BioGRID) [PMID 31586073]; CLEC3A (BioGRID) [PMID 33961781]; CLEC4D (BioGRID) [PMID 34709727]; CLEC4E (BioGRID) [PMID 34709727]; CLSPN (BioGRID) [PMID 35271311]; CNTROB (IntAct/BioGRID) [PMID 26638075]; COIL (BioGRID) [PMID 34079125]; COMMD1 (BioGRID) [PMID 35271311]; COMMD2 (BioGRID) [PMID 35271311].
SSRP1 interacts with COMMD4 (BioGRID) [PMID 35271311]; COMMD6 (BioGRID) [PMID 35271311]; COPS5 (IntAct/BioGRID) [PMID 21145461]; CPSF1 (BioGRID) [PMID 35271311]; CRNKL1 (BioGRID) [PMID 35271311]; CSDE1 (BioGRID) [PMID 22863883]; CSNK2A1 (IntAct/BioGRID/HPRD) [PMID 15659405, 22113938, 22939629, 25852190, 26344197, 28514442 and 2 more]; CSNK2A2 (BioGRID) [PMID 12393879, 35271311, 35831314]; CSNK2B (BioGRID) [PMID 12393879, 22939629, 26344197, 35271311, 35831314]; CSTF2 (BioGRID) [PMID 35271311]; CTBP1 (IntAct) [PMID 31041561]; CTNNB1 (BioGRID) [PMID 27684187]; CTR9 (BioGRID) [PMID 22939629, 35271311]; CTSL (BioGRID) [PMID 34709727]; CUL1 (BioGRID) [PMID 22863883]; CUL4A (BioGRID) [PMID 35271311, 35831314]; CUL7 (BioGRID) [PMID 24711643]; DAXX (BioGRID) [PMID 35271311]; DCAF4 (BioGRID) [PMID 37689310]; DCN (BIND) [PMID 15616580]; DCPS (IntAct/BioGRID) [PMID 30021884]; DDA1 (BioGRID) [PMID 37689310]; DDB1 (BioGRID) [PMID 35271311, 35831314]; DDRGK1 (BioGRID) [PMID 32807901]; DDX11 (BIND) [PMID 15616580].
SSRP1 interacts with DDX17 (BioGRID) [PMID 35271311]; DDX21 (IntAct/BioGRID) [PMID 15034300, 35271311, 35831314]; DDX23 (BioGRID) [PMID 34079125, 35271311]; DDX39A (BioGRID) [PMID 35271311]; DDX39B (BioGRID) [PMID 35271311]; DDX3X (IntAct) [PMID 15047060]; DDX42 (BioGRID) [PMID 35271311]; DDX5 (IntAct/BioGRID) [PMID 15047060, 35271311]; DDX50 (HPRD) [PMID 15034300]; DHRS2 (IntAct) [PMID 15047060]; DHX38 (BioGRID) [PMID 35831314]; DHX9 (IntAct/BioGRID/HPRD) [PMID 15034300, 22939629, 35271311, 35831314]; DIABLO (BioGRID) [PMID 22863883]; DIDO1 (BioGRID) [PMID 35271311]; DKC1 (BioGRID) [PMID 35271311]; DMAP1 (IntAct) [PMID 24463511]; DNAJB6 (BioGRID) [PMID 33957083]; DNAJC9 (BioGRID) [PMID 33957083]; DOT1L (BioGRID) [PMID 35850772]; DPF2 (BioGRID) [PMID 35271311]; DPY30 (BioGRID) [PMID 35271311]; DROSHA (BioGRID) [PMID 35271311]; DSCC1 (BioGRID) [PMID 35271311]; DTX2 (BioGRID) [PMID 32937373]; E2F4 (BioGRID) [PMID 35253629].
SSRP1 interacts with ECT2 (BioGRID) [PMID 31586073]; EED (BioGRID) [PMID 24457600, 35271311]; EEF1B2 (IntAct) [PMID 15047060]; EFTUD2 (BioGRID) [PMID 28515276, 35271311]; EGFR (BioGRID) [PMID 28065597]; EIF3A (BioGRID) [PMID 35271311]; EIF3B (IntAct) [PMID 15047060]; EIF3C (IntAct) [PMID 15047060]; EIF3D (IntAct) [PMID 15047060]; EIF3E (IntAct) [PMID 15047060]; EIF3H (BioGRID) [PMID 35271311]; EIF3I (IntAct) [PMID 15047060]; EIF3K (IntAct) [PMID 15047060]; EIF3L (BioGRID) [PMID 35831314]; EIF3M (IntAct/BioGRID) [PMID 15047060, 35271311]; EIF4A2 (IntAct) [PMID 15047060]; EIF4A3 (BioGRID) [PMID 35271311]; ELAVL1 (BioGRID) [PMID 35271311]; ELOA (BioGRID) [PMID 33298525]; EMX2 (BioGRID) [PMID 33961781]; ENO1 (IntAct) [PMID 15047060]; ENO2 (BIND) [PMID 15616580]; EP300 (BioGRID) [PMID 30110629, 33742100]; EP400 (IntAct) [PMID 24463511]; EPB41L5 (IntAct/BioGRID) [PMID 28514442, 33961781].
SSRP1 interacts with EPC1 (IntAct) [PMID 24463511]; EPC2 (IntAct) [PMID 24463511]; ERC1 (BIND) [PMID 15616580]; ERH (BioGRID) [PMID 35271311]; ESR1 (IntAct/BioGRID) [PMID 31527615]; EXO1 (BioGRID) [PMID 35271311]; EXOSC10 (BIND/IntAct/BioGRID/HPRD) [PMID 15231747]; EZH2 (BioGRID) [PMID 27634302]; FAM118B (BioGRID) [PMID 33961781]; FARSB (IntAct) [PMID 15047060]; FAS (BioGRID) [PMID 34917906]; FASTKD2 (BioGRID) [PMID 35271311]; FAU (BioGRID) [PMID 35271311]; FBL (IntAct/BioGRID) [PMID 29568061]; FBXW7 (BioGRID) [PMID 25720964, 33658012]; FEN1 (BioGRID) [PMID 35271311]; FGFBP1 (BioGRID) [PMID 33961781]; FGFR2 (IntAct/BioGRID) [PMID 35384245]; FMNL1 (BioGRID) [PMID 23182705]; FOXA1 (BioGRID) [PMID 27926873]; FOXC1 (BioGRID) [PMID 34551306]; FURIN (BioGRID) [PMID 34709727]; FYTTD1 (BioGRID) [PMID 19836239]; GAPDH (BIND/IntAct) [PMID 15047060, 15616580]; GATAD2A (BioGRID) [PMID 35271311].
SSRP1 interacts with GEMIN5 (BioGRID) [PMID 35271311]; GINS2 (BioGRID) [PMID 35271311]; GINS3 (IntAct/BioGRID) [PMID 28514442, 33961781, 35271311]; GINS4 (IntAct/BioGRID) [PMID 28514442]; GJB1 (BIND) [PMID 15616580]; GMEB1 (BioGRID) [PMID 33961781]; GNAI2 (IntAct) [PMID 15047060]; GNL3 (BioGRID) [PMID 35271311]; GOLGA7 (BioGRID) [PMID 33961781]; GRSF1 (BioGRID) [PMID 32877691]; GSG1 (BIND) [PMID 15616580]; GSK3B (BioGRID) [PMID 30711629]; GTF2H1 (BioGRID) [PMID 35271311]; H2AB2 (BioGRID) [PMID 33961781]; H2AB3 (BioGRID) [PMID 33961781]; H2AC11 (IntAct/BioGRID) [PMID 24463511, 33961781]; H2AC13 (IntAct/BioGRID) [PMID 24463511, 33961781]; H2AC14 (BioGRID) [PMID 35271311]; H2AC15 (IntAct/BioGRID) [PMID 24463511, 33961781]; H2AC16 (IntAct/BioGRID) [PMID 24463511, 33961781]; H2AC17 (IntAct/BioGRID) [PMID 24463511, 33961781]; H2AC18 (BioGRID) [PMID 33961781]; H2AC19 (BioGRID) [PMID 33961781]; H2AC20 (BioGRID) [PMID 21969370, 33961781, 35271311]; H2AC21 (IntAct/BioGRID) [PMID 28514442, 35271311].
SSRP1 interacts with H2AC25 (IntAct/DIP) [PMID 24352239]; H2AC4 (BioGRID) [PMID 27248496, 33961781]; H2AC8 (BioGRID) [PMID 27248496, 33961781]; H2AJ (BioGRID) [PMID 33961781]; H2AX (IntAct/BioGRID) [PMID 16522924, 18406329, 24981860, 28514442, 33961781, 35831314]; H2AZ1 (IntAct/BioGRID) [PMID 24463511, 35271311]; H2BC1 (IntAct/BioGRID) [PMID 26186194, 26344197, 28514442, 33961781]; H2BC10 (IntAct/BioGRID) [PMID 15047060, 24463511, 33961781, 34079125]; H2BC11 (IntAct/BioGRID) [PMID 24981860]; H2BC21 (IntAct/BioGRID) [PMID 21969370, 30021884, 35271311]; H2BC26 (BioGRID) [PMID 33961781, 35271311]; H2BC3 (BioGRID) [PMID 22939629]; H2BC4 (IntAct/BioGRID) [PMID 15047060, 24463511, 33961781, 34079125]; H2BC6 (IntAct/BioGRID) [PMID 15047060, 24463511, 33961781, 34079125]; H2BC7 (IntAct/BioGRID) [PMID 15047060, 24463511, 33961781, 34079125]; H2BC8 (IntAct/BioGRID) [PMID 15047060, 24463511, 33961781, 34079125]; H3-3A (BioGRID) [PMID 17403666, 21969370, 33961781, 36089195]; H3-3B (BioGRID) [PMID 17403666, 21969370, 33961781, 36089195]; H3C1 (IntAct/BioGRID) [PMID 15616580, 24463511, 26527279, 28514442, 29568061, 33961781 and 1 more]; H3C10 (IntAct/BioGRID) [PMID 15616580, 24463511, 26527279, 28514442, 29568061, 33961781 and 1 more]; H3C11 (IntAct/BioGRID) [PMID 15616580, 24463511, 26527279, 28514442, 29568061, 33961781 and 1 more]; H3C12 (IntAct/BioGRID) [PMID 15616580, 24463511, 26527279, 28514442, 29568061, 33961781 and 1 more]; H3C13 (BioGRID) [PMID 29104064, 35271311]; H3C14 (BioGRID) [PMID 29104064, 35271311]; H3C15 (BioGRID) [PMID 29104064, 35271311].
SSRP1 interacts with H3C2 (IntAct/BioGRID) [PMID 15616580, 24463511, 26527279, 28514442, 29568061, 33961781 and 1 more]; H3C3 (IntAct/BioGRID) [PMID 15616580, 24463511, 26527279, 28514442, 29568061, 33961781 and 1 more]; H3C4 (IntAct/BioGRID) [PMID 15616580, 24463511, 26527279, 28514442, 29568061, 33961781 and 1 more]; H3C6 (IntAct/BioGRID) [PMID 15616580, 24463511, 26527279, 28514442, 29568061, 33961781 and 1 more]; H3C7 (IntAct/BioGRID) [PMID 15616580, 24463511, 26527279, 28514442, 29568061, 33961781 and 1 more]; H3C8 (IntAct/BioGRID) [PMID 15616580, 24463511, 26527279, 28514442, 29568061, 33961781 and 1 more]; H4C1 (IntAct/BioGRID) [PMID 21969370, 24463511, 28514442, 30804502, 33961781, 35271311 and 1 more]; H4C11 (IntAct/BioGRID) [PMID 21969370, 24463511, 28514442, 30804502, 33961781, 35271311 and 1 more]; H4C12 (IntAct/BioGRID) [PMID 21969370, 24463511, 28514442, 30804502, 33961781, 35271311 and 1 more]; H4C13 (IntAct/BioGRID) [PMID 21969370, 24463511, 28514442, 30804502, 33961781, 35271311 and 1 more]; H4C14 (IntAct/BioGRID) [PMID 21969370, 24463511, 28514442, 30804502, 33961781, 35271311 and 1 more]; H4C15 (IntAct/BioGRID) [PMID 21969370, 24463511, 28514442, 30804502, 33961781, 35271311 and 1 more]; H4C16 (IntAct/BioGRID) [PMID 21969370, 24463511, 28514442, 30804502, 33961781, 35271311 and 1 more]; H4C2 (IntAct/BioGRID) [PMID 21969370, 24463511, 28514442, 30804502, 33961781, 35271311 and 1 more]; H4C3 (IntAct/BioGRID) [PMID 21969370, 24463511, 28514442, 30804502, 33961781, 35271311 and 1 more]; H4C4 (IntAct/BioGRID) [PMID 21969370, 24463511, 28514442, 30804502, 33961781, 35271311 and 1 more]; H4C5 (IntAct/BioGRID) [PMID 21969370, 24463511, 28514442, 30804502, 33961781, 35271311 and 1 more]; H4C6 (IntAct/BioGRID) [PMID 21969370, 24463511, 28514442, 30804502, 33961781, 35271311 and 1 more]; H4C8 (IntAct/BioGRID) [PMID 21969370, 24463511, 28514442, 30804502, 33961781, 35271311 and 1 more]; H4C9 (IntAct/BioGRID) [PMID 21969370, 24463511, 28514442, 30804502, 33961781, 35271311 and 1 more]; HCFC1 (BioGRID) [PMID 35271311]; HDAC6 (BioGRID) [PMID 35676659]; HDAC7 (BIND) [PMID 15616580]; HDGF (IntAct/BioGRID) [PMID 21907836]; HDGFL2 (BioGRID) [PMID 35271311].
SSRP1 interacts with HDLBP (BioGRID) [PMID 36244648]; HEXIM1 (BioGRID) [PMID 29845934]; HIRIP3 (BioGRID) [PMID 35271311]; HMGA2 (BioGRID) [PMID 36835656]; HMGB1 (IntAct/BioGRID) [PMID 22939629, 26344197, 29721183]; HMGB2 (BioGRID) [PMID 26344197]; HMGB3 (BioGRID) [PMID 26344197]; HMGN4 (BioGRID) [PMID 33961781]; HMGXB4 (BioGRID) [PMID 35271311]; HNRNPA0 (BioGRID) [PMID 35271311]; HNRNPA1 (IntAct/BioGRID) [PMID 15047060, 35271311]; HNRNPA2B1 (IntAct/BioGRID) [PMID 15047060, 35271311]; HNRNPA3 (BioGRID) [PMID 35271311]; HNRNPC (IntAct/BioGRID/HPRD) [PMID 15034300, 35271311, 35831314]; HNRNPD (IntAct/BioGRID) [PMID 15047060, 35271311]; HNRNPDL (BioGRID) [PMID 35271311]; HNRNPH1 (IntAct) [PMID 15047060]; HNRNPH3 (BioGRID) [PMID 35271311]; HNRNPK (BioGRID) [PMID 35271311]; HNRNPL (BioGRID) [PMID 35271311]; HNRNPM (BioGRID) [PMID 35271311]; HNRNPR (BioGRID) [PMID 35271311, 35831314]; HNRNPU (BioGRID) [PMID 35271311]; HNRNPUL2 (BioGRID) [PMID 35271311]; HOXC10 (BIND) [PMID 15616580].
SSRP1 interacts with HOXC8 (BIND) [PMID 15616580]; HSP90AA1 (IntAct) [PMID 15047060]; HSP90AB1 (IntAct) [PMID 15047060]; HSPA5 (BioGRID) [PMID 35831314]; HSPA8 (IntAct/BioGRID) [PMID 15047060, 32687490, 35831314]; HSPD1 (IntAct) [PMID 15047060]; HULC (BioGRID) [PMID 32572027]; HUS1B (BioGRID) [PMID 33961781]; IFI16 (BioGRID) [PMID 25693804]; IFIH1 (IntAct) [PMID 29251827]; IGF2BP1 (BioGRID) [PMID 35271311]; IGF2BP3 (BioGRID) [PMID 35271311]; IGFBP6 (BIND) [PMID 15616580]; ILF2 (BioGRID) [PMID 35271311]; ILF3 (BioGRID) [PMID 35271311]; ING3 (IntAct) [PMID 24463511]; ING4 (BioGRID) [PMID 35271311]; ING5 (BioGRID) [PMID 35271311]; INIP (BioGRID) [PMID 35271311]; INTS1 (BioGRID) [PMID 35271311]; INTS10 (BioGRID) [PMID 35271311]; INTS11 (BioGRID) [PMID 35271311]; INTS12 (BioGRID) [PMID 35271311]; INTS13 (BioGRID) [PMID 35271311]; INTS15 (BioGRID) [PMID 35271311].
SSRP1 interacts with INTS2 (BioGRID) [PMID 35271311]; INTS3 (BioGRID) [PMID 35271311]; INTS4 (BioGRID) [PMID 35271311]; INTS6 (BioGRID) [PMID 35271311]; INTS6L (BioGRID) [PMID 35271311]; INTS7 (BioGRID) [PMID 35271311]; INTS8 (BioGRID) [PMID 35271311]; INTS9 (BioGRID) [PMID 35271311]; IPO8 (BIND) [PMID 15616580]; IPO9 (IntAct) [PMID 24463511]; ISG15 (BioGRID) [PMID 33024031]; ISY1 (BioGRID) [PMID 35271311]; ITGA4 (BioGRID) [PMID 22623428]; IWS1 (BioGRID) [PMID 35271311]; JADE1 (BioGRID) [PMID 35271311]; JADE3 (BioGRID) [PMID 35271311]; JMJD6 (BioGRID) [PMID 26344197]; JUN (IntAct/BioGRID) [PMID 25609649, 35271311]; KAT5 (IntAct) [PMID 24463511]; KAT6A (BioGRID) [PMID 35271311]; KAT7 (BioGRID) [PMID 35271311]; KDM6B (BioGRID) [PMID 35271311]; KHDRBS1 (BioGRID) [PMID 35271311]; KIF14 (BioGRID) [PMID 31586073]; KIF20A (BioGRID) [PMID 31586073].
SSRP1 interacts with KIF23 (BioGRID) [PMID 31586073, 35831314]; KLHL20 (BioGRID) [PMID 33961781]; KMT2A (BioGRID) [PMID 35271311]; KPNB1 (IntAct) [PMID 15047060]; KRT6B (BIND) [PMID 15616580]; KRT8 (BIND) [PMID 15616580]; L1TD1 (IntAct) [PMID 25702638]; LAMB1 (BioGRID) [PMID 35271311]; LARP7 (BioGRID) [PMID 29845934]; LCK (IntAct) [PMID 15047060]; LEO1 (BioGRID) [PMID 22939629, 26344197, 35271311]; LGALS9 (BioGRID) [PMID 31995728]; LIG3 (BioGRID) [PMID 35271311]; LMNA (BioGRID) [PMID 25948554]; LMTK2 (IntAct/BioGRID) [PMID 35384245]; LMTK3 (IntAct/BioGRID) [PMID 35384245]; LOXL2 (BioGRID) [PMID 31409639]; LRPPRC (IntAct) [PMID 15047060]; LRRK2 (IntAct) [PMID 31046837]; LSM2 (BioGRID) [PMID 35271311]; LSM4 (BioGRID) [PMID 35271311]; LSM6 (BioGRID) [PMID 35271311]; LSM7 (BioGRID) [PMID 35271311]; LTK (IntAct/BioGRID) [PMID 35384245]; LYAR (BioGRID) [PMID 24981860].
SSRP1 interacts with MAB21L2 (IntAct/BioGRID) [PMID 30833792]; MACROD1 (IntAct/BioGRID) [PMID 28514442, 33961781]; MACROH2A2 (IntAct/BioGRID) [PMID 28514442, 33961781, 35271311]; MAGOH (BioGRID) [PMID 35271311]; MAGOHB (BioGRID) [PMID 35271311]; MAPT (IntAct) [PMID 35063084]; MARCKS (BioGRID) [PMID 30942445]; MARS1 (BIND) [PMID 15616580]; MATR3 (BioGRID) [PMID 35271311]; MAU2 (BioGRID) [PMID 35271311]; MBD3 (BioGRID) [PMID 35271311]; MCC (IntAct) [PMID 17353931]; MCM2 (IntAct/BioGRID/HPRD) [PMID 16902406, 21055985, 24981860, 28514442, 33961781, 35271311]; MCM3 (IntAct/BioGRID/HPRD) [PMID 16902406, 21055985]; MCM4 (IntAct/BioGRID/HPRD) [PMID 16902406, 21055985, 28514442, 33961781, 35271311]; MCM5 (IntAct/BioGRID/HPRD) [PMID 16902406, 21055985]; MCM6 (IntAct/BioGRID/HPRD) [PMID 16902406, 21055985, 28514442, 35271311]; MCM7 (IntAct/BioGRID/HPRD) [PMID 16902406, 21055985, 28514442, 35271311]; MDM2 (BIND) [PMID 15616580]; MECOM (BioGRID) [PMID 30462309]; MEN1 (BioGRID) [PMID 35271311, 35850772]; MERTK (IntAct/BioGRID) [PMID 35384245]; METAP2 (BIND) [PMID 15616580]; MGMT (BioGRID) [PMID 16226712]; MLLT10 (BioGRID) [PMID 35271311].
SSRP1 interacts with MME (IntAct) [PMID 15047060]; MMS22L (IntAct/BioGRID) [PMID 21055985, 28514442, 33961781, 35271311]; MNAT1 (BioGRID) [PMID 35271311]; MORC3 (BioGRID) [PMID 35271311]; MORF4L1 (IntAct) [PMID 24463511]; MORF4L2 (IntAct) [PMID 24463511]; MPHOSPH8 (BioGRID) [PMID 35271311]; MRGBP (IntAct) [PMID 24463511]; MRTFA (BioGRID) [PMID 18036521]; MSH2 (BioGRID) [PMID 35271311]; MSH6 (BioGRID) [PMID 35271311]; MTA1 (BioGRID) [PMID 35271311]; MTA2 (BioGRID) [PMID 35271311]; MTA3 (BioGRID) [PMID 35271311]; MTDH (IntAct/BioGRID) [PMID 34591612]; MTRFR (BioGRID) [PMID 32877691]; MYC (BioGRID) [PMID 29467282, 30415952, 35013218, 36424410]; MYCBP (IntAct/BioGRID/HPRD) [PMID 16169070]; MYCN (BioGRID) [PMID 35013218]; MYL12A (IntAct) [PMID 15047060]; MYL6 (IntAct) [PMID 15047060]; NAA40 (IntAct/BioGRID) [PMID 28514442, 33961781, 35271311]; NAB2 (BIND) [PMID 15616580]; NABP2 (BioGRID) [PMID 35271311]; NAP1L1 (IntAct/BioGRID) [PMID 24463511, 26344197].